Gene list: SUDHL1
Species: Homo sapiens
Database: Harmonizome dataset CCLE Cell Line Gene Mutation Profiles
Set type: cell line
Association: gene-cell line associations by mutation of gene in cell line
Measurement: gene mutation by hybrid capture sequencing

Genes (99):
AAK1 ADAM17 ADAM28 ADGRG4 AKAP12 AKAP6 ALPK3 AURKC BCL3 BIRC3 BMF CACNB2 CAMK2A CARD10 CASP2 CDK11B CDK18 CEBPA CEP43 CHD1 CLTCL1 COL14A1 CXCL12 DDR2 DNMT3B
DYRK1A EGFR EHBP1 EIF2B5 EP300 ETV1 FANCL FBN1 FGR FLI1 FMN2 FN1 FZD1 GRIA3 GRIN2A GSDME GUCY2C HDAC4 HEPH HNF1A ILK ITK ITPR2 KALRN LAMA1
LETM2 LGR5 LRP1B MAF MAML2 MAML3 MAP3K1 MAP3K12 MAP3K14 MAP4K3 MAST2 MCM3AP-AS1 MECOM MYH10 MYLK NCAM1 NDE1 NEK3 NOTCH4 NPM1 NPR1 NPRL2 NR1H2 NRBP1 PARP9
PAX3 PAX8 PBX1 PDGFRA PDK4 PIK3C2B PIK3C2G PIM1 PREX2 PRKDC PTK6 PTPN22 RUNX2 SLC14A1 TP53BP1 TP63 TRPM8 TRPS1 TRRAP TTN UNC79 VEGFC YES1 ZBTB16
